Organism: Danio rerio
Source: FishEnrichr library GO Biological Process GeneRIF Predicted zscore
Set type: genes predicted for the term from their co-expression with genes already linked to it

Genes (62):
- agt (angiotensinogen)
- ak2 (adenylate kinase 2)
- aldh1l1 (aldehyde dehydrogenase 1 family, member L1)
- angptl3 (angiopoietin like 3)
- apoa4b.1 (apolipoprotein A4 b, tandem duplicate 1)
- arhgap1 (Rho GTPase activating protein 1)
- cat (catalase)
- ccdc136b (coiled-coil domain containing 136b)
- cd164 (CD164 molecule, sialomucin)
- cdo1 (cysteine dioxygenase, type I)
- cisha (cytokine inducible SH2 containing protein a)
- cldn15lb (claudin 15-like b)
- cntn1b (contactin 1b)
- csf3a (colony stimulating factor 3 (granulocyte) a)
- cyp3a65 (cytochrome P450, family 3, subfamily A, polypeptide 65)
- dio1 (iodothyronine deiodinase 1)
- dio2 (iodothyronine deiodinase 2)
- dlst (dihydrolipoamide S-succinyltransferase)
- elovl2 (ELOVL fatty acid elongase 2)
- esr2b (estrogen receptor 2b)
- f10 (coagulation factor X)
- fgf19 (fibroblast growth factor 19)
- gamt (guanidinoacetate N-methyltransferase)
- gpx4a (glutathione peroxidase 4a)
- gpx4b (glutathione peroxidase 4b)
- hamp (hepcidin antimicrobial peptide)
- hsd17b4 (hydroxysteroid 17-beta dehydrogenase 4)
- igf1 (insulin like growth factor 1)
- igfbp1a (insulin like growth factor binding protein 1a)
- igfbp2a (insulin like growth factor binding protein 2a)
- leg1.1 (liver-enriched gene 1, tandem duplicate 1)
- leg1.2 (liver-enriched gene 1, tandem duplicate 2)
- mafba (MAF bZIP transcription factor Ba)
- mif (macrophage migration inhibitory factor)
- mtbl (metallothionein-B-like)
- myo1b (myosin IB)
- ndrg4 (NDRG family member 4)
- nme2b.1 (NME/NM23 nucleoside diphosphate kinase 2b, tandem duplicate 1)
- optn (optineurin)
- park7 (parkinson protein 7)
- pgk1 (phosphoglycerate kinase 1)
- pgrmc1 (progesterone receptor membrane component 1)
- pllp (plasmolipin)
- rap1b (RAP1B, member of RAS oncogene family)
- rbp4 (retinol binding protein 4, plasma)
- robo2 (roundabout, axon guidance receptor, homolog 2 (Drosophila))
- rpl22l1 (ribosomal protein L22-like 1)
- rtn4a (reticulon 4a)
- sdc2 (syndecan 2)
- shbg (sex hormone-binding globulin)
- slc16a7 (solute carrier family 16 member 7)
- slc7a7 (solute carrier family 7 member 7)
- slco1d1 (solute carrier organic anion transporter family, member 1D1)
- snap25a (synaptosome associated protein 25a)
- tfa (transferrin-a)
- tfr2 (transferrin receptor 2)
- tm4sf4 (transmembrane 4 L six family member 4)
- tm4sf5 (transmembrane 4 L six family member 5)
- tspan36 (tetraspanin 36)
- uqcrb (ubiquinol-cytochrome c reductase binding protein)
- vdac2 (voltage-dependent anion channel 2)
- vsx1 (visual system homeobox 1 homolog, chx10-like)

Set: butyrate catabolic process (GO:0046359)
